protein lysine delactylase activity
Xenopus laevis, Gene Ontology annotations

Catalysis of the reaction: H2O + N6-lactoyl-L-lysyl-[protein] = (S)-lactate + L-lysyl-[protein].

Identifier: GO:0160216
Parent terms: is a catalytic activity, acting on a protein; is a deacylase activity
Aspect: molecular function
Evidence codes: IEA electronic annotation; ISS sequence or structural similarity

Genes annotated directly (1):
- hdac3.S (histone deacetylase 3 S homeolog): enables, ISS; IEA
